Organism: Homo sapiens
Source: DIANA-TarBase v9

Targets supported by HITS-CLIP (72):
ABCB1, ADGRL2, ALDOC, ANKIB1, ARHGAP5, B3GNT2, BCL6, BHLHE41, CALM3, CHSY3, CRY2, CTNNB1, DST, EEF1G, EIF4G2, ELAVL4, EMC4, ENSG00000255508, ENSG00000255639, ENSG00000260371, EPHA5, FAM161A, GABRB3, GNB1, GRIA1,
GRIN1, HMGXB3, HNRNPC, IQCB1, KCNB2, KDR, KLHDC3, LZTS3, MAP2, MATR3, MDH1, MYCBP2, NCAM2, NDUFA9, NFE2L1, NIPBL, NOP56, P4HB, PARP2, PCLO, PDZD2, PHF21A, PI4KA, PIAS2, PLCB1,
PTPRN, RANBP9, RCAN2, RPS6KB1, RSRC2, RTN3, SARS1, SBNO1, SCARF1, SLC25A3, SLC6A11, SYBU, TESPA1, TIAL1, TMEM33, TMEM50B, TNRC6B, TPI1, TRA2B, USP11, UTP14C, WDR26

microRNA: hsa-miR-6871-5p
